# Axitinib BOSS

Organism: Homo sapiens
Source: Enrichr library DSigDB
Set type: genes related to a drug: targets, kinase assay hits, perturbation signatures and literature links
Resource: http://tanlab.ucdenver.edu/DSigDB/DSigDBv1.0/

Genes (21):
ABCG2, AHR, AURKB, CDT1, CYGB, CYP2C8, DDR2, ESR1, FLT1, HLP, IL2, KDR, KIT, MTOR, NFE2L2, PDGFRB, PPARG, TDP1, VEGFA, XRCC1, YES1
